Gaucher disease
Homo sapiens, miEAA, MNDR precursor

microRNAs (14):
hsa-mir-15a hsa-mir-30c-1 hsa-mir-15b hsa-mir-493 hsa-mir-148b hsa-mir-127 hsa-mir-654 hsa-mir-574 hsa-mir-545 hsa-mir-195 hsa-mir-152 hsa-mir-659 hsa-mir-19a hsa-mir-30b
